Organism: Homo sapiens
Source: miEAA, miRPathDB GO Molecular function mature

microRNAs (62):
hsa-miR-4699-3p hsa-miR-4638-3p hsa-miR-15a-5p hsa-miR-1185-2-3p hsa-miR-1185-1-3p hsa-miR-200c-3p hsa-miR-15b-5p hsa-miR-582-5p hsa-miR-145-5p hsa-miR-497-5p hsa-miR-541-5p hsa-miR-203a-3p hsa-miR-139-5p hsa-miR-140-5p hsa-miR-130a-3p hsa-miR-92b-3p hsa-miR-4479 hsa-miR-34a-5p hsa-miR-92a-3p hsa-miR-628-3p hsa-miR-20a-5p hsa-miR-16-5p hsa-miR-29c-3p hsa-miR-218-5p hsa-miR-17-5p
hsa-miR-302d-5p hsa-miR-222-3p hsa-let-7f-2-3p hsa-miR-101-3p hsa-miR-103a-3p hsa-miR-205-5p hsa-miR-655-3p hsa-miR-21-5p hsa-miR-29b-3p hsa-miR-181c-5p hsa-miR-543 hsa-miR-195-5p hsa-miR-449a hsa-miR-106b-5p hsa-miR-4713-5p hsa-miR-590-5p hsa-miR-221-3p hsa-miR-200b-3p hsa-miR-302b-5p hsa-miR-5701 hsa-miR-144-3p hsa-miR-181a-5p hsa-miR-93-5p hsa-miR-708-5p hsa-miR-33a-3p
hsa-miR-34a-3p hsa-miR-6760-3p hsa-miR-424-5p hsa-miR-199a-5p hsa-miR-571 hsa-miR-34b-5p hsa-miR-18a-5p hsa-miR-196b-5p hsa-miR-149-5p hsa-miR-204-5p hsa-miR-200a-3p hsa-miR-374b-3p

microRNA set: SMAD binding
